# visceral trunk mesoderm derivative

Organism: Drosophila melanogaster
Source: FlyBase phenotype annotations (phenotypic class, or the anatomical structure affected)

Any anatomical entity (FBbt:10000000) that develops from some visceral trunk mesoderm (FBbt:00000130).

Genes whose perturbation gives this phenotype (1):
- bin (biniou): bin<unspecified> PMID:11691840

Further genes annotated to more specific terms (40):
abd-A, Abd-B, Alk, bcd, blow, byn, ecd, ena, eya, fkh, foi, ftz, hbs, hh, hkb, HLH54F, hth, htl, InR, jeb, jhu2388, LanB2, lmd, lola, mbc,
mid, mys, opa, Rho1, shg, slam, sna, sns, ths, tin, tll, tra, twi, wg, zfh1

Identifier: FBbt:00026002
Parent terms: is a trunk mesoderm derivative
Child terms with annotated genes: gonadal sheath proper primordium (18); trunk visceral muscle primordium (21); Malpighian tubule Type II cell (6)
